# spindle assembly involved in female meiosis (GO:0007056)

Organism: Homo sapiens
Source: miEAA, GO Annotations indirect mature

microRNAs (7):
hsa-miR-4253 hsa-miR-3185 hsa-miR-7156-3p hsa-miR-6862-5p hsa-miR-486-3p hsa-miR-5680 hsa-miR-8060
